Organism: Rattus norvegicus
Source: Gene Ontology annotations
Aspect: biological process
Evidence codes: ISO sequence orthology

Genes annotated directly (1):
- Atp1b2 (ATPase Na+/K+ transporting subunit beta 2): acts upstream of or within, ISO

GO term: neuronal-glial interaction involved in hindbrain glial-mediated radial cell migration
The changes in adhesion between a neuronal cell and a glial cell as a component of the process of hindbrain glial-mediated radial cell migration.
Identifier: GO:0021944
Parent terms: is a cell-cell adhesion; part of hindbrain radial glia guided cell migration
